Disease: Autosomal Recessive Parkinsonism
Species: Homo sapiens
Database: DisGeNET, all sources
UMLS: C0752100
Class: Disease or Syndrome

Score 0.3 or more (28):
PRKN PINK1 PARK7 ATP13A2 LRRK2 PARP1 ALDH1A1 ATP1A3 DCTN1 DDC DRD2 GBA1 GDNF GSR MAPT NGF PDYN PNOC POLG PRKCD PRL SLC18A2 SNCA TH PRKRA
ALDH1A2 HTRA2 SLC30A10

Score below 0.1, mostly text-mined (5):
- PTEN (phosphatase and tensin homolog)
- UBE2K (ubiquitin conjugating enzyme E2 K)
- KARS1 (lysyl-tRNA synthetase 1)
- SYNJ1 (synaptojanin 1)
- VPS13C (vacuolar protein sorting 13 homolog C)
